Set: socs1
Species: Homo sapiens
Database: Harmonizome dataset GeneRIF Biological Term Annotations
Description: suppressor of cytokine signaling 1. This gene encodes a member of the STAT-induced STAT inhibitor (SSI), also known as suppressor of cytokine signaling (SOCS), family. SSI family members are cytokine-inducible negative regulators of cytokine signaling. The expression of this gene can be induced by a subset of cytokines, including IL2, IL3 erythropoietin (EPO), CSF2/GM-CSF, and interferon (IFN)-gamma. The protein encoded by this gene functions downstream of cytokine receptors, and takes part in a negative feedback loop to attenuate cytokine signaling. Knockout studies in mice suggested the role of this gene as a modulator of IFN-gamma action, which is required for normal postnatal growth and survival. [provided by RefSeq, Jul 2008] (NCBI Entrez Gene Database, 8651)
Set type: biological term
Association: gene-biological term associations from literature-supported statements describing functions of genes
Measurement: association by literature curation

Genes (83):
- CSF2 (colony stimulating factor 2)
- SOCS7 (suppressor of cytokine signaling 7)
- IFNB1 (interferon beta 1)
- TLR3 (toll like receptor 3)
- PDCD1 (programmed cell death 1)
- IL13 (interleukin 13)
- STAT2 (signal transducer and activator of transcription 2)
- PIM1 (Pim-1 proto-oncogene, serine/threonine kinase)
- GLI1 (GLI family zinc finger 1)
- EXOSC5 (exosome component 5)
- SOCS3 (suppressor of cytokine signaling 3)
- CISH (cytokine inducible SH2 containing protein)
- CLEC16A (C-type lectin domain containing 16A)
- CXCR4 (C-X-C motif chemokine receptor 4)
- IFNL1 (interferon lambda 1)
- OAS1 (2'-5'-oligoadenylate synthetase 1)
- MIR221 (microRNA 221)
- IL22 (interleukin 22)
- ABCB5 (ATP binding cassette subfamily B member 5)
- TYK2 (tyrosine kinase 2)
- STAT3 (signal transducer and activator of transcription 3)
- PTPN6 (protein tyrosine phosphatase non-receptor type 6)
- NR0B2 (nuclear receptor subfamily 0 group B member 2)
- CCL11 (C-C motif chemokine ligand 11)
- CLEC4M (C-type lectin domain family 4 member M)
- RELA (RELA proto-oncogene, NF-kB subunit)
- MIR19A (microRNA 19a)
- LIF (LIF interleukin 6 family cytokine)
- IL10 (interleukin 10)
- TNF (tumor necrosis factor)
- IFNL2 (interferon lambda 2)
- IL6 (interleukin 6)
- MIR30D (microRNA 30d)
- JAK2 (Janus kinase 2)
- TLR2 (toll like receptor 2)
- NFKB1 (nuclear factor kappa B subunit 1)
- STAT5A (signal transducer and activator of transcription 5A)
- IL1B (interleukin 1 beta)
- IL18R1 (interleukin 18 receptor 1)
- TRIM8 (tripartite motif containing 8)
- IFNA2 (interferon alpha 2)
- MIR122 (microRNA 122)
- COMMD1 (copper metabolism domain containing 1)
- SHH (sonic hedgehog signaling molecule)
- SOCS5 (suppressor of cytokine signaling 5)
- SLC25A5 (solute carrier family 25 member 5)
- STAT1 (signal transducer and activator of transcription 1)
- IGHE (immunoglobulin heavy constant epsilon)
- SOCS4 (suppressor of cytokine signaling 4)
- MX1 (MX dynamin like GTPase 1)
- SOCS2 (suppressor of cytokine signaling 2)
- STAT6 (signal transducer and activator of transcription 6)
- MAPK14 (mitogen-activated protein kinase 14)
- DEXI (Dexi homolog)
- MIR155 (microRNA 155)
- IFNAR1 (interferon alpha and beta receptor subunit 1)
- NDRG2 (NDRG family member 2)
- MIR150 (microRNA 150)
- FN1 (fibronectin 1)
- GLI2 (GLI family zinc finger 2)
- FAS (Fas cell surface death receptor)
- GFI1 (growth factor independent 1 transcriptional repressor)
- CCL2 (C-C motif chemokine ligand 2)
- LCK (LCK proto-oncogene, Src family tyrosine kinase)
- EGR1 (early growth response 1)
- DDX43 (DEAD-box helicase 43)
- BCL2A1 (BCL2 related protein A1)
- IFNG (interferon gamma)
- IFNA1 (interferon alpha 1)
- ACKR3 (atypical chemokine receptor 3)
- HDAC8 (histone deacetylase 8)
- SP2 (Sp2 transcription factor)
- IL12B (interleukin 12B)
- IL4 (interleukin 4)
- RIGI (RNA sensor RIG-I)
- CYTIP (cytohesin 1 interacting protein)
- IFNGR1 (interferon gamma receptor 1)
- TGFB1 (transforming growth factor beta 1)
- BCR (BCR activator of RhoGEF and GTPase)
- FGFR3 (fibroblast growth factor receptor 3)
- SOCS1 (suppressor of cytokine signaling 1)
- ABL1 (ABL proto-oncogene 1, non-receptor tyrosine kinase)
- IL27 (interleukin 27)
